# NONHSAG033274

Organism: Homo sapiens
Source: miEAA, NPInter mature

microRNAs (14):
- hsa-miR-1271-3p
- hsa-miR-145-3p
- hsa-miR-182-3p
- hsa-miR-199a-5p
- hsa-miR-199b-5p
- hsa-miR-27b-3p
- hsa-miR-299-3p
- hsa-miR-34a-3p
- hsa-miR-34c-5p
- hsa-miR-449a
- hsa-miR-449b-3p
- hsa-miR-491-3p
- hsa-miR-5195-3p
- hsa-miR-96-5p
